Gene list: r2 part of nucleus subcoeruleus
Species: Mus musculus (genes given as human orthologs)
Database: Harmonizome dataset Allen Brain Atlas Adult Mouse Brain Tissue Gene Expression Profiles
Set type: tissue
Association: gene-tissue associations by differential expression of gene across tissues
Measurement: gene expression by in situ hybridization

High expression (646):
TFF3, PGM3, TRIM7, CAPN15, WEE1, KRT16, SLC23A3, PGGHG, GTF2A1L, MID1, TBXAS1, NUDT11, GLB1, EBAG9, FNDC8, NOX3, DGUOK, PLOD2, SGO1, GSK3B, EFCAB11, BBS5, ATP8B1, NSRP1, NUDT21,
SNRPD3, MMP12, MED31, CDR2L, PRKDC, TSC1, LRRC69, NAPSA, ABRA, FANCD2OS, TYSND1, F9, DHX36, TMEM165, OR2T8, ASB1, RETSAT, RAB3A, KLHL29, RPGRIP1L, PLD1, BRCA2, VEGFD, ARMCX6, TMEM127,
SCO1, USP39, SCN9A, IFNG, NBAS, ESD, KIF3A, ERMP1, RPE65, BCL2, RND1, SUPT16H, TONSL, TTF2, TMEM192, MIX23, COPB2, CSGALNACT2, AIP, GPHN, ZNF276, MKRN3, SRPX, CRYGS, HPF1,
EPG5, CDNF, C1orf159, CASP9, FYTTD1, ORAI1, PNKP, DDX3X, TINF2, RPUSD4, FAM78B, BLOC1S6, YPEL5, SUN3, P2RX5, SLC7A13, CLDN22, GJB3, UCHL3, CHCHD1, TMTC3, TMEM62, GTPBP3, GSTM1, IFNLR1,
MITD1, MTRFR, HOXC5, INTS4, SPATA33, CREBL2, TANGO6, CORT, SDHAF3, PPEF1, TRAF7, SVOPL, USP20, HEXD, CRPPA, ZNF169, XTBD1, DDX47, SUSD1, ASB14, ATP7B, CHAF1A, RAB33B, MRM1, PALS1,
CHRAC1, TXNRD1, TNFSF13B, ERCC5, NANOS3, BOD1L1, NDUFAF5, HIGD1C, BICD1, PAQR5, BRAT1, THOC7, SPAG9, ISCA2, LGI3, CPEB2, SMARCE1, RIGI, RNF111, DPM2, C18orf32, KLHDC10, ONECUT1, BATF, CLDN17,
AGRN, LHFPL3, OR56A3, BAP1, MUL1, SDAD1, TSHR, TRMO, KPNB1, MCF2, TMEM61, FAM81B, ZNF526, OSGIN2, NEURL2, PARVA, OR1N2, GPT2, GP2, AMTN, TEX35, TUBD1, SETX, JAK3, DENND2C,
HAO1, PPM1A, C6orf118, CATSPER2, CRYBG2, DUS2, EIF5A, ZNF112, SGF29, BLOC1S5, PHOSPHO2, AP3M1, RP1, COQ7, TCERG1, UNC5B, KNTC1, PCDHB1, SLC39A13, ZNF275, MRPL35, ZCCHC17, AQP11, ABCB9, ZIC3,
NBEAL2, DDX21, POLR2B, DCP1B, NKRF, PLAC8, KCNA3, YES1, TMEM208, KBTBD3, MTPAP, B3GNT4, BIN1, TIMM23, TPCN2, PSMD13, GARIN5A, TMEM87A, DMP1, INA, DGLUCY, EIF4G3, S100A9, SRP54, NIPA1,
FANCA, RNF220, PMEL, MYH14, LAT, YARS1, CCDC18, NKPD1, FAM174A, ZSCAN29, ENO3, VCF1, TRMT10B, P2RX4, RNASEH2C, AARD, RPF1, ADPRM, ZCRB1, NCKIPSD, PCDHB16, MIF, BDP1, FOXJ3, PAX4,
ADAMTS6, PGCKA1, PKD2L1, EID3, BCAS3, RNF7, INO80C, TEKTL1, SPACA4, PRSS42P, AKAP8, DHX37, PRDM11, TEX12, AP1G1, SAG, SMIM19, NODAL, C1RL, STX17, PLEKHF2, SEPTIN4, TTC9C, SLC40A1, STX16,
CAND2, EPPK1, ESRRB, SACK1D, MRPL9, MYO1G, LBR, REG3A, IL22RA1, NOTO, RECQL5, CSRP3, SEC24A, ANGPT4, CLEC5A, COX7B, HHATL, PLEKHM3, RTN4IP1, GRK4, UTS2R, WDR54, PHYKPL, PNLIPRP1, CHP1,
MBNL1, BLTP3B, RRAGA, SLC35A3, DMAC2, HSPA9, RNF128, PAQR4, CLEC6A, COA4, TXLNG, FTH1, ZNF143, RAMAC, RHOJ, SLC16A12, DISP1, NPAS1, SAR1B, SLC5A8, TTN, CLDN12, ADAMTSL4, RBPJ, CCDC124,
DOK7, EPM2A, ADGRD1, TAFA5, PEX13, MRPL46, LMNTD2, INSL6, RND2, RXFP4, TMPRSS12, XRRA1, UROD, DESI2, LRIT2, OR13C8, POLH, COPG2, RNF222, GPR107, KLHL18, PRODH2, TAOK3, CCDC158, THOC5,
PIF1, THEM4, SNRNP48, SPSB1, SLC22A23, HGSNAT, PPP1CB, RINL, BBOF1, GGCT, CHEK2, CCDC184, TAMM41, CDC50B, RAB30, GLRX3, SMARCA5, KIAA0753, GHR, SPSB2, NR1D2, FIBIN, NSUN4, VSX2, DNAJC9,
HMGA1, CD83, TMEM207, C14orf119, MAP3K8, ZNF592, MAP4K2, NDOR1, TNFAIP3, ELAPOR2, OGDHL, FBXO7, TRIM66, MRPL24, SPESP1, LOC730159, SMG8, FAM216A, SH2D1B, SLC25A17, TUBE1, RANBP1, GLT6D1, TFRC, HS6ST2,
UBE2V2, GTF2E1, ZSCAN30, BPIFB1, EMC4, TBL1XR1, CLEC10A, C2CD2, HAUS2, ERC1, CRIP3, GLRB, LETM2, PRSS22, AGPAT3, MARCHF10, ATG2B, TMEM41B, PSMD5, TMEM14A, CHPF, SLC27A3, CHFR, DGCR2, SLC35B3,
LGR4, GK5, PHB2, HYAL2, AGAP3, TMEM252, TUBGCP3, NUDCD1, ZNF622, RBM28, IMPG1, DNAJC25, DEPDC1B, CDR2, CCNE1, PDCD6IP, IL20RA, PARG, ZNF398, UQCRHL, ATP6V0B, SRP19, MTF2, CACTIN, SLC6A2,
PDCD10, BORCS5, SPATA22, GANC, ANKRD28, WDR25, ARMC6, TNKS, MRPL18, LRRCC1, LSG1, CLPX, KLHDC8A, SPEM1, NOL9, SMCO1, ARID3A, AP2M1, HAPSTR1, AKAP10, EFCAB5, KLF1, PRMT7, CYYR1, GUCY2F,
NIT2, BPIFA2, TUFM, ZNF454, MAPK8IP1, TMEM250, MPP1, LAMTOR2, TSPYL4, DCTN3, ZEB1, BNIPL, P4HTM, VPS29, ACAD11, FAM163A, ITPKC, TADA2B, VPS13C, UTP14C, MOB2, DIS3L, AAMDC, CNST, LEPROTL1,
MNX1, USP49, ASPA, SLC16A9, STX18, FN3K, FBXL15, STK38L, NDUFA9, ZFTA, RIC3, LIN28B, VWC2L, PBDC1, ANKS3, ANKRD9, CLRN3, SCRN3, C6orf136, DDX10, SSBP1, GGA3, NDUFAF2, LIPT2, SHCBP1L,
NHLH1, CFAP95, LIN52, LMNB1, MAST2, SH3GLB2, PITHD1, TLL1, MTHFD1, MCM9, MARVELD3, DDX59, DNAJB8, E4F1, OPA1, MOBP, SMU1, PTGER2, HAS2, SGPL1, CPXM1, CCNO, GLRX, IL12RB1, ZNF423,
MRPL21, DIP2C, COX14, IL33, ATM, SLC27A2, ABHD10, NMRAL1, SNN, FBXW10, TTC1, SZT2, CLASP1, FOXO4, AMDHD1, PRSS36, UNC13D, PSMB9, NUP98, RPL28, BLMH, OASL, UBE2J1, LINGO4, CRELD1,
MFSD12, CPAP, GUCY1A2, PTCD2, BCL2L13, RBM41, SLBP, DCAF5, TMED10, NR5A1, IFT22, DHRS9, EPHB2, UGT8, UTP14A, APMAP, GTPBP8, NDC1, CDCA4, NACC1, PLCXD3, MYO1A, SIN3A, KPNA1, GALNTL5,
SLC35H1, SAE1, ZC2HC1A, TBX15, FST, MISO1, SNAP29, FANCM, PRKD1, C6orf47, MYBL1, MAD1L1, TARM1, CHCHD2, SCIN, MED19, MRPS10, HSPH1, ZNF35, MUS81, PPTC7, JKAMP, DYNLT3, SPOCK2, PDCD2,
RIMKLA, ELP3, DUSP10, SH2D3C, STXBP1, ATAD3A, G6PC3, HAPLN2, NPHS1, E2F6, RIOX1, PDRG1, RD3, PLAA, POLR2J, TFAM, RNASE1, USP48, A1BG, C10orf53, TYW1

Low expression (437):
KMO, APOBEC3B, ABHD17C, SERPINB9, LUM, ZIC1, CTDSP1, HLF, TMEM196, GIN1, MORN2, ATP6V0D2, CATSPERD, PLEKHF1, ITGB3BP, MPZ, PRDX6, SLC7A11, PAH, PDE6A, HES5, NPPC, GPR33, RETN, RNF2,
EMCN, MNMIP1, YAE1, SLC22A6, ZNF467, OVCA2, HBEGF, MOV10, CAV3, TICAM1, CLDN19, ZBTB37, ACADVL, SSTR4, CALML4, ZDHHC6, HDC, ELK3, MAP7D3, FLI1, TINAGL1, LECT2, METTL22, PLA2G10, CMTM2,
SERPINA10, MYLIP, SLC9A3, KPTN, SERPINA7, CXCL17, FSCN3, GATA2, ARG1, MARCHF1, TMEM144, MARCHF4, CFAP96, ISLR, PSMD8, EYA1, GRIK4, COMMD1, LAP3, KCNK5, ADGRF2P, ARHGAP1, H2AC25, ZNF608, SLC68A1,
LRRK2, FAM120A, TBX10, PLSCR1, SKI, IL6, INPP1, FEZF2, CIMAP1C, NDP, WIPF1, NALCN, TM9SF1, CLPSL2, PDE11A, MPP3, TMEM100, VAMP7, HAUS7, ADAM20, TMEM181, TASOR, GALNT18, FKBP10, FBXL6,
RELN, MEI4, SEC61A1, OR1I1, RILP, HOXC12, OR9A2, HS1BP3, CCL2, IL13RA1, SCNN1A, SPMIP10, REG3G, MCOLN2, MAPK4, SLC4A5, FYCO1, SLC16A7, ITGAL, SHISA5, COL4A3, ZPLD1, CLBA1, CREB3L4, LRRC42,
DPEP1, GMEB2, TMEM114, TMT1B, CPLX4, TICAM2, IFIT1B, CA12, NEURL3, KLF5, SULT1B1, TMEM221, MUC15, CDK20, PIP5K1B, SPATA2L, VASH1, CCNG1, RBBP8, SQOR, ZNF638, CYRIA, IL36B, RTN4RL1, MPZL2,
BSPRY, P2RY6, CALHM4, HIPK3, IL18, DBX2, PLA2G3, GFY, FRMPD2, PPM1D, ST14, FXYD5, ZCCHC24, PKN2, CACNA1S, CBX4, CFAP157, ACBD7, PHF21B, CALB1, ZNF354A, PABPN1L, PRMT2IP, RBP3, SLC39A8,
FHIP1A, BZW2, POLR3H, TNFAIP8, SDC4, CTDSPL, SLC31A2, CHRNA10, GDF6, DYTN, UGT2A3, GRAP2, MMP14, PIK3R6, CCR8, B3GALT2, TMEM37, MRC2, TNRC18, SLAMF6, GGT1, GSC, RIN2, GRB7, LRRC30,
ATAD2, IGFBP5, IGFN1, NHLRC3, MAN2A2, BAIAP2L1, HOXA3, CALML5, PIK3R1, ETV4, E2F7, EGFL6, FBXO24, CENPE, RGS20, SPAG8, SERTAD3, CCDC28B, GBP5, NECAP2, OIP5, COL5A1, SNED1, RFC1, RGS14,
ABCA12, CTNND1, ADGRA2, BRD3, MSN, TNFRSF11B, GUCD1, COX7A1, FPGT, CLPS, ZNF565, KCNG3, SCARA5, JMJD1C, RGL2, AQR, FURIN, CXCR1, NAT8B, LCOR, CCK, CDCA5, LSM2, RPL27, RNF169,
HYCC1, ZMIZ1, C5AR1, COL7A1, PCDHGA1, ARL13A, BIK, CELF2, ABHD16B, HIF3A, PFKFB4, SAXO2, RAD54B, AMOTL2, VRK2, RNASE4, CNOT4, NR3C1, MYF5, CPED1, METAP2, TTPAL, THBD, TNS3, ODAD4,
SRGAP1, DLGAP1, IQGAP2, G6PC2, S1PR3, PCDHGA7, ICAM5, TTR, HDDC3, LOC728763, TRIM31, SP110, TCOF1, CAVIN1, DHX33, ELMO2, CBLN1, EMILIN1, MAS1, SLC6A6, SUCLG2, HABP2, ITGA8, ZNF507, HIVEP2,
XRCC4, SKA2, PCIF1, COL9A3, TEP1, POLR1G, FOXL1, TRAM1, ATN1, CDC20, C11orf68, CPPED1, SUSD5, DERL2, UNC5C, RASAL3, VPS9D1, UGGT2, PER2, EGFR, FHAD1, DAB2IP, INTS13, PLEKHA4, BCL2L11,
UBXN2A, GARIN5B, GNMT, CCNT2, TRDN, TNIK, NABP2, MTBP, KCTD2, FGD2, PHRF1, AQP2, PHF8, ERO1B, TCF4, SF3B3, TXN2, SLC17A7, CLIC5, MBD2, ARHGDIA, ICOS, DCXR, TASL, BAG4,
APH1B, FMO1, KCTD13, ZSWIM8, RFC3, WFDC8, CTU1, SAMD8, PCDHGA12, ANG, ACE2, THBS2, SMIM24, MTPN, THYN1, UNK, MYBPC1, ABLIM1, DPT, H2AC15, NOL4, KIRREL3, LIMA1, ANKRD2, GLDC,
XKR8, EGFL7, GPBP1, MOGAT1, PIM1, CPA1, LDB1, THAP1, CD36, NADSYN1, CBX2, SLAMF9, ERLIN2, ZNF691, OR1S1, KCNH3, NME3, PCDHGB6, TSPEAR, CIC, TNFRSF1A, ADH1C, CLCA1, CDKN2AIP, COL23A1,
ACAP2, POP4, RAB39A, CTF1, IL23A, F10, IGFALS, NATD1, ARHGEF19, CNKSR1, ITK, LUZP2, KCTD16, CEP295NL, PDZRN3, MID1IP1, TTYH1, TBC1D10A, PNP, PKNOX2, KCNIP2, RGS4, PAX6, CRTC1, SBNO2,
DSTN, AMACR, ZBTB22, EGR1, SH3RF2, MTX1, UHRF1, TCAP, IL5, TMEM174, EZH1, FOXK1
